# Clathrin/coatomer adaptor, adaptin-like, N-terminal

Organism: Homo sapiens
Source: Harmonizome dataset InterPro Predicted Protein Domain Annotations
Set type: protein domain
Association: protein-protein domain associations by sequence similarity to domain signatures
Measurement: association by computational motif search

Genes (14):
- AP1B1 (adaptor related protein complex 1 subunit beta 1)
- AP1G1 (adaptor related protein complex 1 subunit gamma 1)
- AP1G2 (adaptor related protein complex 1 subunit gamma 2)
- AP2A1 (adaptor related protein complex 2 subunit alpha 1)
- AP2A2 (adaptor related protein complex 2 subunit alpha 2)
- AP2B1 (adaptor related protein complex 2 subunit beta 1)
- AP3B1 (adaptor related protein complex 3 subunit beta 1)
- AP3B2 (adaptor related protein complex 3 subunit beta 2)
- AP3D1 (adaptor related protein complex 3 subunit delta 1)
- AP4B1 (adaptor related protein complex 4 subunit beta 1)
- AP4E1 (adaptor related protein complex 4 subunit epsilon 1)
- COPB1 (coat protein complex I subunit beta 1)
- COPG1 (coat protein complex I subunit gamma 1)
- COPG2 (coat protein complex I subunit gamma 2)

Link: https://www.ebi.ac.uk/interpro/entry/IPR002553
